tRNA-splicing ligase complex
Xenopus tropicalis, Gene Ontology annotations

A protein complex that catalyzes the ligation of cleaved pre-tRNAs by directly joining spliced tRNA halves to mature-sized tRNAs by incorporating the precursor-derived splice junction phosphate into the mature tRNA as a canonical 3',5'-phosphodiester.

Identifier: GO:0072669
Synonyms: tRNA splicing ligase complex
Parent terms: is a intracellular protein-containing complex; is a catalytic complex
Aspect: cellular component
Evidence codes: IBA biological aspect of ancestor; IEA electronic annotation; ISS sequence or structural similarity

Genes annotated directly (3):
- c2h2orf49 (chromosome 2 C2orf49 homolog): part of, IEA
- ddx1 (DEAD/H-box helicase 1): part of, ISS
- rtcb (RNA 2',3'-cyclic phosphate and 5'-OH ligase): part of, IEA; ISS

Genes annotated directly: part of, IBA (4):
fam98a, LOC100488558, rtraf, zbtb8os
